Organism: Rattus norvegicus
Source: Gene Ontology annotations
Aspect: cellular component
Evidence codes: IBA biological aspect of ancestor; IEA electronic annotation; ISO sequence orthology

Genes annotated directly (2):
- Fcer1g: part of, IEA; IBA; ISO
- Ms4a2 (membrane spanning 4-domains A2): part of, IBA; ISO

GO term: Fc-epsilon receptor I complex
A protein complex composed of an Fc-epsilon RI alpha chain and an Fc-epsilon RI gamma chain dimer with or without an Fc-episilon RI beta chain and additional signaling components. The complex functions primarily as an activating receptor for IgE.
Identifier: GO:0032998
Synonyms: FceRI complex
Parent terms: is a Fc receptor complex
